Dental pulp stem cell, Premolar
Homo sapiens, CellMarker 2.0

Cell Ontology: CL:0000034
Papers: Epidermal growth factor enhances osteogenic differentiation of dental pulp stem cells in vitro. Head & face medicine 2015 (PMID 26334535)
Tissue: Premolar
Condition: normal

Marker genes (9):
- ENG (endoglin): experiment (PMID 26334535)
- ANPEP (alanyl aminopeptidase, membrane): reported as CD13; experiment (PMID 26334535)
- ITGAM (integrin subunit alpha M): experiment (PMID 26334535)
- PTPRC (protein tyrosine phosphatase receptor type C): reported as CD45; experiment (PMID 26334535)
- CD9 (CD9 molecule): experiment (PMID 26334535)
- NT5E (5'-nucleotidase ecto): reported as CD73; experiment (PMID 26334535)
- CD34 (CD34 molecule): experiment (PMID 26334535)
- CD14 (CD14 molecule): experiment (PMID 26334535)
- HLA-DR: experiment (PMID 26334535)
